# Brincidofovir

Organism: Homo sapiens
Source: Probes & Drugs

Targets (9):
- POLB (DNA polymerase beta): inhibitor
- POLN (DNA polymerase nu): inhibitor
- POLD1 (DNA polymerase delta 1, catalytic subunit): inhibitor
- POLG (DNA polymerase gamma, catalytic subunit): inhibitor
- POLD4 (DNA polymerase delta 4, accessory subunit): inhibitor
- POLQ (DNA polymerase theta): inhibitor
- OPG071: inhibitor; drug target
- POLE2 (DNA polymerase epsilon 2, accessory subunit): inhibitor
- POLG2 (DNA polymerase gamma 2, accessory subunit): inhibitor
